CNOT7 (Homo sapiens): relations recorded in MSigDB transcription factor motif sets

CNOT7 has its expression controlled by CREB1; HNF1A; LEF1; MAF; NF1; NKX2-1; PBX1; PITX2; SOX5; SP1; ZEB1.